Organism: Homo sapiens
Source: Harmonizome dataset HumanCyc Pathways
Set type: pathway
Association: protein-pathway associations from curated pathways
Measurement: association by literature curation

Genes (38):
EPRS1, TARS3, TARS2, KARS1, NARS1, CARS2, IARS1, DARS2, HARS1, AARS2, RARS1, SARS2, FARSB, TARS1, RARS2, SARS1, VARS1, YARS2, LARS1, VARS2, WARS1, DARS1, FARSA, LARS2, PARS2,
WARS2, QARS, MARS2, GARS1, NARS2, CARS1, AARS1, MARS1, EARS2, HARS2, IARS2, FARS2, YARS1

Gene set: tRNA charging
Link: http://humancyc.org/HUMAN/NEW-IMAGE?type=PATHWAY&object=TRNA-CHARGING-PWY
